Set: monovalent inorganic cation homeostasis
Species: Homo sapiens
Database: Harmonizome dataset GO Biological Process Annotations 2015
Description: Any process involved in the maintenance of an internal steady state of monovalent inorganic cations within an organism or cell. (Gene Ontology, GO_0055067)
Link: http://amigo.geneontology.org/amigo/term/GO:0055067
Set type: biological process

Genes (92):
- AGT (angiotensinogen)
- AGTR2 (angiotensin II receptor type 2)
- AQP11 (aquaporin 11)
- ATP12A (ATPase H+/K+ transporting non-gastric alpha2 subunit)
- ATP1A1 (ATPase Na+/K+ transporting subunit alpha 1)
- ATP1A2 (ATPase Na+/K+ transporting subunit alpha 2)
- ATP1A3 (ATPase Na+/K+ transporting subunit alpha 3)
- ATP1A4 (ATPase Na+/K+ transporting subunit alpha 4)
- ATP1B1 (ATPase Na+/K+ transporting subunit beta 1)
- ATP1B2 (ATPase Na+/K+ transporting subunit beta 2)
- ATP1B3 (ATPase Na+/K+ transporting subunit beta 3)
- ATP4A (ATPase H+/K+ transporting subunit alpha)
- ATP5F1B (ATP synthase F1 subunit beta)
- ATP6AP1 (ATPase H+ transporting accessory protein 1)
- ATP6V0A1 (ATPase H+ transporting V0 subunit a1)
- ATP6V0A2 (ATPase H+ transporting V0 subunit a2)
- ATP6V0A4 (ATPase H+ transporting V0 subunit a4)
- ATP6V0E1 (ATPase H+ transporting V0 subunit e1)
- ATP6V0E2 (ATPase H+ transporting V0 subunit e2)
- ATP6V1B1 (ATPase H+ transporting V1 subunit B1)
- ATP6V1H (ATPase H+ transporting V1 subunit H)
- C7 (complement C7)
- CA2 (carbonic anhydrase 2)
- CAMK2D (calcium/calmodulin dependent protein kinase II delta)
- CFTR (CF transmembrane conductance regulator)
- CHP1 (calcineurin like EF-hand protein 1)
- CLCN3 (Cl-/H+ antiporter 3)
- CLIC4 (CLIC family member 4)
- CLN3 (CLN3 lysosomal/endosomal transmembrane protein, battenin)
- CLN5 (CLN5 lysosomal BMP synthase)
- CLN6 (CLN6 transmembrane ER protein)
- CYP11B2 (cytochrome P450 family 11 subfamily B member 2)
- CYP4A11 (cytochrome P450 family 4 subfamily A member 11)
- CYP4F12 (cytochrome P450 family 4 subfamily F member 12)
- CYP4F2 (cytochrome P450 family 4 subfamily F member 2)
- EDN1 (endothelin 1)
- EDNRB (endothelin receptor type B)
- FASLG (Fas ligand)
- KCNA5 (potassium voltage-gated channel subfamily A member 5)
- KCNH2 (potassium voltage-gated channel subfamily H member 2)
- KCNJ10 (potassium inwardly rectifying channel subfamily J member 10)
- KCNJ2 (potassium inwardly rectifying channel subfamily J member 2)
- KCNMA1 (potassium calcium-activated channel subfamily M alpha 1)
- MAFG (MAF bZIP transcription factor G)
- MC3R (melanocortin 3 receptor)
- NEDD4L (NEDD4 like E3 ubiquitin protein ligase)
- NOX1 (NADPH oxidase 1)
- OTC (ornithine transcarbamylase)
- PDK2 (pyruvate dehydrogenase kinase 2)
- PDK4 (pyruvate dehydrogenase kinase 4)
- PPT1 (palmitoyl-protein thioesterase 1)
- RAB20 (RAB20, member RAS oncogene family)
- RAB38 (RAB38, member RAS oncogene family)
- RAB39A (RAB39A, member RAS oncogene family)
- RAB7A (RAB7A, member RAS oncogene family)
- RHCG (Rh family C glycoprotein)
- SCN7A (sodium voltage-gated channel alpha subunit 7)
- SCNN1A (sodium channel epithelial 1 subunit alpha)
- SCNN1B (sodium channel epithelial 1 subunit beta)
- SCNN1G (sodium channel epithelial 1 subunit gamma)
- SLAMF8 (SLAM family member 8)
- SLC11A1 (solute carrier family 11 member 1)
- SLC26A3 (solute carrier family 26 member 3)
- SLC26A4 (solute carrier family 26 member 4)
- SLC26A6 (solute carrier family 26 member 6)
- SLC26A9 (solute carrier family 26 member 9)
- SLC4A1 (solute carrier family 4 member 1 (Diego blood group))
- SLC4A10 (solute carrier family 4 member 10)
- SLC4A11 (solute carrier family 4 member 11)
- SLC4A2 (solute carrier family 4 member 2)
- SLC4A3 (solute carrier family 4 member 3)
- SLC4A4 (solute carrier family 4 member 4)
- SLC4A5 (solute carrier family 4 member 5)
- SLC4A7 (solute carrier family 4 member 7)
- SLC4A8 (solute carrier family 4 member 8)
- SLC4A9 (solute carrier family 4 member 9)
- SLC8A1 (solute carrier family 8 member A1)
- SLC9A1 (solute carrier family 9 member A1)
- SLC9A2 (solute carrier family 9 member A2)
- SLC9A3 (solute carrier family 9 member A3)
- SLC9A4 (solute carrier family 9 member A4)
- SLC9A5 (solute carrier family 9 member A5)
- SLC9A6 (solute carrier family 9 member A6)
- SLC9A7 (solute carrier family 9 member A7)
- SLC9A8 (solute carrier family 9 member A8)
- SLC9A9 (solute carrier family 9 member A9)
- TCIRG1 (T cell immune regulator 1, ATPase H+ transporting V0 subunit a3)
- TFAP2B (transcription factor AP-2 beta)
- TMEM165 (transmembrane protein 165)
- TMPRSS3 (transmembrane serine protease 3)
- TTPA (alpha tocopherol transfer protein)
- UPK3A (uroplakin 3A)
